# brain edema

Organism: Rattus norvegicus
Source: Alliance of Genome Resources disease annotations
Evidence codes: IDA direct assay; IEA electronic annotation; IEP expression pattern; IMP mutant phenotype

A brain disease that is characterized by excess accumulation of fluid in the intracellular and/or extracellular spaces of the brain, has symptom nausea, has symptom vomiting, has symptom blurred vision, has symptom seizure, has symptom coma.

Associated genes (27):
- Plau (plasminogen activator, urokinase): marker, IEP PMID:18718505
- Sod2 (superoxide dismutase 2): marker via orthology, IEA based on SOD2 (Hsa)
- Serpinf1 (serpin family F member 1): implicated via orthology, IEA based on SERPINF1 (Hsa)
- Plat (plasminogen activator, tissue type): marker, IEP PMID:18718505
- Aqp1 (aquaporin 1): marker via orthology, IEA based on AQP1 (Hsa) | marker, IEP PMID:21560328
- Vegfa (vascular endothelial growth factor A): implicated, IDA PMID:15879344 | marker, IEP PMID:21560328
- Il18 (interleukin 18): implicated, IDA PMID:22338606
- Cp (ceruloplasmin): implicated, IDA PMID:16671455
- C5 (complement C5): marker, IEP PMID:11136932
- Hmox1 (heme oxygenase 1): marker, IEP PMID:23438812
- Aqp3 (aquaporin 3 (Gill blood group)): marker via orthology, IEA based on AQP3 (Hsa)
- Mmp9 (matrix metallopeptidase 9): marker, IEP PMID:20541575
- Cxcl2 (C-X-C motif chemokine ligand 2): marker, IEP PMID:18830379
- Cacna1b (calcium voltage-gated channel subunit alpha1 B): marker via orthology, IEA based on CACNA1B (Hsa)
- F2 (coagulation factor II, thrombin): marker, IEP PMID:20541575
- Serpine2 (serpin family E member 2): marker, IEP PMID:18442833
- Dmd (dystrophin): implicated, IDA PMID:22338606
- Scn3b (sodium voltage-gated channel beta subunit 3): marker via orthology, IEA based on SCN3B (Hsa)
- F2r (coagulation factor II (thrombin) receptor): marker, IEP PMID:20541575
- Crh (corticotropin releasing hormone): marker via orthology, IEA based on CRH (Hsa)
- Kcnn4 (potassium calcium-activated channel subfamily N member 4): marker via orthology, IEA based on KCNN4 (Hsa)
- Avpr1a (arginine vasopressin receptor 1A): implicated, IMP PMID:16671476
- Icam1 (intercellular adhesion molecule 1): marker, IEP PMID:20570121
- S100b (S100 calcium binding protein B): marker, IEP PMID:19147496
- Aqp4 (aquaporin 4): marker, IEP PMID:21560328; IEP PMID:20111877; IEP PMID:20541575; 1 more
- Gfap (glial fibrillary acidic protein): marker, IEP PMID:20111877
- Abcc8 (ATP binding cassette subfamily C member 8): implicated, IMP PMID:16550187; IMP PMID:23633925

Further genes annotated to more specific terms (2):
Znhit3, Igf1

Identifier: DOID:4724
Synonyms: Brain Swelling; brain swellings; Cerebral Edema; Cerebral Edemas, Vasogenic; Cytotoxic Brain Edema; Cytotoxic Cerebral Edema
Parent terms: is a Edema; is a brain disease
Child terms with annotated genes: PEHO syndrome (2)
